# PMC3130491__F4

Organism: Homo sapiens
Source: Harmonizome dataset PFOCR Pathway Figure Associations 2023
Set type: pathway

Schematic of leptin intracellular signaling through the STAT3 and PI3K-PDE3B-cAMP pathways in the hypothalamus (Pathway Figure Optical Character Recognition, )

Genes (7):
- POMC (proopiomelanocortin)
- NPY (neuropeptide Y)
- STAT3 (signal transducer and activator of transcription 3)
- IRS2 (insulin receptor substrate 2)
- PDE3B (phosphodiesterase 3B)
- SOCS3 (suppressor of cytokine signaling 3)
- JAK2 (Janus kinase 2)

Study: PMC3130491
Link: https://pfocr.wikipathways.org/figures/PMC3130491__F4.html
